GO term: negative regulation of membrane repolarization during cardiac muscle cell action potential
Species: Homo sapiens
Database: Gene Ontology annotations
Description: Any process that stops, prevents or reduces the frequency, rate or extent of membrane repolarization during cardiac muscle cell action potential.
Identifier: GO:1905032
Synonyms: down regulation of membrane repolarization during cardiac muscle cell action potential; down-regulation of membrane repolarization during cardiac muscle cell action potential; downregulation of membrane repolarization during cardiac muscle cell action potential
Parent terms: is a negative regulation of biological process; is a regulation of membrane repolarization during cardiac muscle cell action potential
Regulates: negatively regulates membrane repolarization during cardiac muscle cell action potential
Child terms with annotated genes: negative regulation of membrane repolarization during atrial cardiac muscle cell action potential (1); negative regulation of membrane repolarization during ventricular cardiac muscle cell action potential (1)
Aspect: biological process
Evidence codes: IMP mutant phenotype

Genes annotated directly (2):
- MIR1-1 (microRNA 1-1): involved in, IMP (occurs in cardioblast; part of cellular response to glucose stimulus) PMID:23157812
- MIR133A1 (microRNA 133a-1): involved in, IMP (occurs in cardioblast; part of cellular response to glucose stimulus) PMID:23157812

Further genes annotated to more specific terms (2):
KCNE3, MIR328
